Organism: Homo sapiens
Source: ChEA3 tissue library, upper GI
Content: genes co-expressed with the factor in samples of this tissue

Co-expressed genes (300):
MYBPC1, SCAMP1, CH17-478G19.2, TTN, CTD-2313N18.7, KRTAP5-2, OR5BK1P, RP11-274B21.13, RP11-23J9.7, AC010642.2, AP005242.1, RP11-1036E20.7, RP11-403I13.9, CYP4A26P, ACOT6, CTD-2285G11.1, TUBA3E, OOSP1, RP11-84A14.6, AQP2, RP11-369J21.13, WHR1B, C3orf85, DPPA2P4, RP11-141C7.5,
MT1DP, CLDN34, SAA4, C5orf67, RP11-69H7.2, GPR79P, AC007272.3, RP11-1221G12.2, HHATL, PPP1R2P1, AL450992.6, RBMY2BP, GCSHP3, ANKRD20A17P, TRGV2, IGHGP, CTD-2547E10.6, TRIM17, AC096579.13, AC004381.8, PDZK1P1, ANTXRLP1, AC027682.1, PGBD4P3, SIGLEC22P,
RP11-392E22.5, ADAM21, SAA2-SAA4, PRSS51, TRBV27, TMSB4XP6, AC131097.4, MRPL35P3, CYP4F25P, TSSK1B, RP11-23J9.6, RP11-495P10.10, XXBAC-BPG32J3.20, AC114737.3, RP11-73B2.6, RP11-58C22.1, RBMY2CP, RBMY2DP, PCBP2P1, RP11-262H14.11, RP11-885B4.2, OR7E28P, DEFB109B, NBPF5P, RP11-55J15.2,
BMS1P3, RP11-96A1.4, HPD, RP11-193F5.4, TRGV1, RP11-303G3.6, RP11-132M7.2, RP11-100G15.12, RP3-511B24.5, AGAP13P, AC003958.1, KRT41P, RNF2P1, IGKJ2, PKD1L3, ANTXRL, OR6E1P, RP11-404P21.9, XXBAC-BPG181B23.6, RP11-690I21.3, NBPF7P, GRIFIN, RP11-645C24.4, MED28P7, SPTLC1P1,
LDC1P, TSSK2, TUBA3D, SNX18P26, NLRP3P1, OR52V1P, RP11-403I13.4, IFITM4P, UBE2L4, BP-2171C21.2, RNY4P13, FRG2KP, RP11-702H23.2, NUP210P3, FAM91A3P, CACNA1S, DRC11L, RP11-15B24.3, HNRNPA1P7, RP11-343C2.7, AP002884.2, RP11-403P17.5, RP11-157L3.6, IGKJ1, OR5BT1P,
BMS1P7, IMPA1P1, AC018804.6, RP5-1173I20.1, RPL23AP1, BMS1P21, DUXAP8, HCG22, ENPP7P4, REG3G, DDIT4L, RP11-231I13.2, AC010547.9, RP11-236F9.2, NUS1P2, SPDYE18, PARP4P3, MRPS6P2, OR8T1P, ORM1, ULK4P2, PFN1P10, ST3GAL1P1, ZNF705EP, UBE2L2,
KRT18P7, RP11-119F19.4, CATSPERZ, CSPG4P13, SFTA3, RP11-119D9.4, OR1H1P, FAM25BP, MYH7, UMOD, KRT37, TPBGL, MYOT, AC007389.1, IGKJ4, RP11-192N10.2, MAL2, RP11-605P22.1, OR5BA1P, RAB40AL, RP11-402G3.3, ANKRD18CP, KRT18P60, TRGV3, C1QTNF3-AMACR,
IGKV1D-33, RP11-50E11.2, RPL29P23, RP1-172N19.1, RP11-403F21.4, YTHDF3, AF001550.9, RP11-65N13.6, OR6F1, RP3-465N24.5, FAM90A12, RBMY2AP, EIF4BP2, CTC-250P20.2, TRGV4, AC144568.4, FAM238A, RP13-210D15.9, IGHE, CDRT15, AC073464.7, FGL1, KCNK4, AC093724.2, AC012501.3,
DPYS, MAGEB17, RP11-343C2.9, SERTM2, HSFY2, RP5-1065J22.4, RP11-402G3.5, RP11-848G14.2, CYP2G1P, CPO, CEACAM20, MT1CP, SYT14P1, RP13-228J13.10, RP11-274B21.2, SLC25A24P1, RP11-723O4.3, CTD-2575K13.6, AC055876.1, AKR1C8, CDRT15P1, GAPDHS, UBE2Q2P11, UOX, SIGLEC6,
RP11-119J18.1, RP11-613H2.1, PRAC2, FAM25G, VWFP1, TP53TG3D, ZP3RP, RP11-12A20.11, KRT8P47, RP11-346M5.1, IFNWP19, ENPP7P3, RP11-506K19.1, TRGV5, RP11-474N8.9, RBBP4P2, RP11-211N8.3, RP11-508N22.9, GOLGA8M, BLID, RP1-172H20.4, RP11-81A22.5, AL365273.1, SPATA20P1, LRRC37A15P,
CALML3, RP11-618P13.1, GS1-259H13.13, AC068279.3, CAPN3, NRN1L, RP11-551L14.8, ZBTB32, FAM187B2P, HMGN2P27, BPIFB9P, RP11-440I14.4, CRP, HCG27, LDHAL6B, RP13-210D15.4, XX-FW81066F1.2, HSD3BP5, RP11-454P7.3, SLC6A21P, OR10AB1P, LILRA3, RNASE2, PPP1R2P2, HMGN2P35,
CTD-2007N20.1, OR52H2P, FDPSP7, RP11-382B18.5, KRT8P46, PRR13P1, IGKV3OR2-268, AC092835.2, NBEAP3, RPL23AP51, RPSAP65, ZBTB45P1, SPDYE2B, CSPG4P5, FAM25A, HMGN2P20, RNF126P1, C3orf80, RP11-106M3.2, CCDC179, RP11-184J23.2, LMO7DN, OR2C3, PRSS44P, GKN3P

Transcription factor: ZNF761 (zinc finger protein 761)
